Disease: 46,XX sex reversal 1
Species: Caenorhabditis elegans
Database: Alliance of Genome Resources disease annotations
Description: A 46,XX sex reversal that has material basis in translocation of SRY onto the X chromosome.
Identifier: DOID:0111761
Synonyms: 46,XX GONADAL DYSGENESIS, COMPLETE, SRY-POSITIVE; 46,XX SEX REVERSAL, SRY-POSITIVE; SRXX1; SRY-positive XX male
Parent terms: is a X-linked dominant disease; is a 46,XX sex reversal; is a 46 XX gonadal dysgenesis
Evidence codes: IEA electronic annotation

Associated genes (1):
- sox-4 (Sex-determining region Y protein): implicated via orthology, IEA based on SRY (Hsa)
